GO term: Golgi to secretory granule transport
Species: Bos taurus
Database: Gene Ontology annotations
Description: The directed movement of proteins from the Golgi to a secretory granule. The secretory granule is a membrane-bounded particle, usually protein, formed in the granular endoplasmic reticulum and the Golgi complex.
Identifier: GO:0055107
Parent terms: is a intracellular transport
Aspect: biological process
Evidence codes: IBA biological aspect of ancestor

Genes annotated directly (2):
- BICDL1 (BICD family like cargo adaptor 1): involved in, IBA
- BICDL2 (BICD family like cargo adaptor 2): involved in, IBA
